Organism: Rattus norvegicus
Source: SMPDB, Enrichment Map gene sets
Note: members projected from human orthologs

Genes (14):
- Aldoa (aldolase, fructose-bisphosphate A)
- Eno1 (enolase 1)
- Fbp1 (fructose-bisphosphatase 1)
- G6pc1 (glucose-6-phosphatase catalytic subunit 1)
- Galm (galactose mutarotase)
- Gpi (glucose-6-phosphate isomerase)
- Hk2 (hexokinase 2)
- Mdh2 (malate dehydrogenase 2)
- Mpc1 (mitochondrial pyruvate carrier 1)
- Pank4 (pantothenate kinase 4)
- Pck1 (phosphoenolpyruvate carboxykinase 1)
- Pgam2 (phosphoglycerate mutase 2)
- Slc25a11 (solute carrier family 25 member 11)
- Tpi1l2 (triosephosphate isomerase 1 like 2)

Pathway: Glycogenosis, Type IA. Von Gierke Disease
Identifier: SMP0120864
